Organism: Homo sapiens
Source: Harmonizome dataset GO Biological Process Annotations 2025
Set type: biological process
Association: gene-biological process associations from curated gene annotations
Measurement: association by literature curation

Genes (27):
GRIN2A, GRIN2C, CHRFAM7A, INSYN1, MEF2C, GRIN2B, LRRK2, ARRB2, GRID2, GSK3A, GLRA1, GPRIN1, DRD4, AKT1, SLTM, NLGN3, DRD2, MAPK8IP2, GRIN2D, CHRNA4, GSK3B, NPAS4, MPP2, NPFF, RAB3GAP1,
INSYN2A, CHRNA3

Set: chemical synaptic transmission, postsynaptic
Link: http://amigo.geneontology.org/amigo/term/GO:0099565
